# sphingosine-1-phosphate receptor signaling pathway

Organism: Canis lupus familiaris
Source: Gene Ontology annotations
Aspect: biological process
Evidence codes: IBA biological aspect of ancestor; IEA electronic annotation

A G protein-coupled receptor signaling pathway initiated by sphingosine-1-phosphate binding to its receptor on the surface of a cell, and ending with the regulation of a downstream cellular process, e.g. transcription.

Genes annotated directly (2):
- S1PR1 (sphingosine-1-phosphate receptor 1): involved in, IBA; IEA
- S1PR2 (sphingosine-1-phosphate receptor 2): involved in, IBA; IEA

Genes annotated directly: involved in, IEA (11):
- SPHK2 (sphingosine kinase 2)
- PIK3CB (phosphatidylinositol-4,5-bisphosphate 3-kinase catalytic subunit beta)
- S1PR4 (sphingosine-1-phosphate receptor 4)
- EZR (ezrin)
- SPNS2 (SPNS lysolipid transporter 2, sphingosine-1-phosphate)
- SPHK1 (sphingosine kinase 1)
- GPR6 (G protein-coupled receptor 6)
- GPR3 (G protein-coupled receptor 3)
- S1PR3 (sphingosine-1-phosphate receptor 3)
- S1PR5 (sphingosine-1-phosphate receptor 5)
- PIK3CG (phosphatidylinositol-4,5-bisphosphate 3-kinase catalytic subunit gamma)

Identifier: GO:0003376
Synonyms: S1P receptor signaling pathway; S1P-activated G-protein coupled receptor signaling pathway; S1P-activated GPCR signaling pathway; S1P-stimulated signal transduction pathway
Parent terms: is a G protein-coupled receptor signaling pathway; is a sphingolipid mediated signaling pathway
